Organism: Gallus gallus
Source: Gene Ontology annotations
Aspect: molecular function
Evidence codes: IEA electronic annotation

Genes annotated directly (1):
- ENPP3 (ectonucleotide pyrophosphatase/phosphodiesterase 3): enables, IEA

GO term: bis(5'-adenosyl)-pentaphosphatase activity
Catalysis of the reaction: P1-P6-bis(5'-adenosyl) pentaphosphate + H2O = AMP + adenosine 5'-tetraphosphate.
Identifier: GO:0034432
Synonyms: AP(5)A hydrolase activity; AP-5-A hydrolase activity; AP5A hydrolase activity; Ap5a pyrophosphohydrolase activity; diadenosine 5',5'''-P1,P6-pentaphosphate hydrolase activity
Parent terms: is a pyrophosphatase activity
